Organism: Candida tropicalis MYA-3404
Source: Gene Ontology annotations
Aspect: biological process
Evidence codes: IEA electronic annotation

Genes annotated directly: acts upstream of or within, IEA (4):
- CTRG_00669 (uncharacterized protein)
- CTRG_05105 (uncharacterized protein)
- SPC98 (Spc98p)
- TUB4 (gamma-tubulin)

GO term: microtubule organizing center organization
A process that is carried out at the cellular level which results in the assembly, arrangement of constituent parts, or disassembly of a microtubule organizing center, a structure from which microtubules grow.
Identifier: GO:0031023
Synonyms: microtubule organising center organisation
Parent terms: is a microtubule-based process; is a cellular component organization; part of microtubule cytoskeleton organization
